Gene list: Rac GTPase binding (GO:0048365)
Species: Caenorhabditis elegans
Database: WormEnrichr library Coexpression Predicted GO Molecular Function 2018
Set type: genes predicted for the term from their co-expression with genes already linked to it

Genes (148):
aat-3, abl-1, alg-1, alg-2, ama-1, ani-1, arid-1, asd-1, atm-1, C24A8.6, cam-1, cbp-1, cdc-14, cdc-25.2, ceh-44, cfi-1, chd-3, cmtr-1, cpt-1, csk-1, cst-2, daf-19, daf-2, daf-3, daf-8,
dep-1, dhhc-8, dlg-1, dot-1.1, dpy-27, ebax-1, efn-4, egl-27, egl-46, epg-7, eya-1, F14B4.1, F47G4.4, gap-2, gck-4, gei-17, gex-2, grdn-1, hbl-1, hda-1, hda-4, hmp-1, hmp-2, hpo-11, hst-3.2,
inx-3, jmjd-2, jmjd-3.1, kpc-1, lag-1, lat-1, ldb-1, let-413, let-418, let-526, lgl-1, lin-12, lin-17, lit-1, lrk-1, madd-2, magi-1, mbk-2, mec-8, mel-11, mep-1, mig-10, mig-15, myrf-2, nab-1,
nhl-2, nhr-48, nrps-1, nsy-1, ntl-4, ogt-1, osg-1, pac-1, panl-3, par-1, patr-1, pbrm-1, phf-10, phkb-1, piki-1, pkn-1, plx-1, pop-1, pqn-80, prp-8, ptp-3, ptrn-1, R09E10.5, rbr-2, rga-2,
rga-4, rga-9, rho-1, ric-8, rin-1, rme-6, rpm-1, sam-10, sdc-3, sea-2, sel-8, set-16, set-26, skn-1, sli-1, slo-1, sma-9, snrp-200, snx-27, sop-2, sor-1, src-1, ssl-1, stt-3, sup-17,
sup-26, syd-2, syg-2, taf-1, tbc-11, tbc-13, tlk-1, trr-1, ttyh-1, tub-2, unc-5, unc-51, unc-53, unc-71, utx-1, vab-1, vab-10, vab-15, wnk-1, Y92H12BM.1, zer-1, zfh-2, zfp-1
